Organism: Homo sapiens
Source: Enrichr library IDG Drug Targets 2022
Set type: protein targets of a drug or compound
Resource: https://drugcentral.org/

Genes (22):
HTR1D, HTR7, HTR2C, HTR2B, ADRA1A, HTR4, SLC6A2, HTR1F, ADRA2A, HTR1B, HTR3A, HTR1A, HTR2A, HTR3B, SLC6A4, HTR6, SLC6A3, HTR5A, CARTPT, MAOA, TAAR1, SLC18A2

Gene list: Dexamfetamine
